Phenotype: L4 lethal
Species: Caenorhabditis elegans
Database: WormBase phenotype annotations
Description: Animals die at the L4 stage of the life cycle.
Identifier: WBPhenotype:0001003
Parent terms: is a late larval lethal

Genes whose perturbation gives this phenotype (7):
- let-521: (allele) WB:WBVar00146644
- let-520: (allele) WB:WBVar00146637
- let-399: (allele) WB:WBVar00146514
- sel-1 (S5 DRBM domain-containing protein): (RNAi) WBPaper00005432
- let-543: (allele) WB:WBVar00146683
- pqn-2 (Prion-like-(Q/N-rich)-domain-bearing protein): (RNAi) WBPaper00005432
- abu-1 (Activated in Blocked Unfolded protein response): (RNAi) WBPaper00005432
